Organism: Homo sapiens
Source: Harmonizome dataset TargetScan Predicted Nonconserved microRNA Targets
Set type: microRNA
Association: target gene-microRNA associations predicted using nonconserved miRNA seed sequences
Measurement: association by computational motif search

Genes (149):
GART, KCNH4, ATP2A3, LTB4R, JADE1, PCYOX1L, AFDN, MTR, HPD, CCDC12, MMRN2, PACS1, MAF1, SRM, PPP2R5B, VSTM4, TMEM143, GSDMC, ABCF3, MRPL42, FTCD, ASB4, TNFRSF12A, PIP5K1C, NRGN,
SLC36A1, TMEM184B, LAMTOR4, R3HDM4, CD81, PLAGL2, MCM5, PDAP1, TBC1D1, TSPEAR, GLIS1, SH3GL1, RAC1, SLC9A3, ADM, SKAP2, CACNG7, GALNS, GTF3C5, ABL1, AMIGO3, GFER, SIX2, TSPAN9, PAX2,
GJB4, RNF223, TOB2, TAT, ACAP3, CHID1, MORN4, ATG9A, YJU2B, ZBTB45, RFT1, SMG6, FAM178B, ZYX, PHF12, ATAD3C, HPSE2, CABLES2, BEAN1, CHST13, RSPO4, SCRT2, CDK9, TNFRSF10B, EGLN1,
CCL22, C1QL1, GRK2, ZNF43, MNX1, PGPEP1, TRAK1, TMEM120B, PRRT1, ISL2, CDKN2B, NCK2, COL23A1, QSOX2, LIF, CALM3, ROBO2, KCNQ1, MLPH, LINC02875, NOP53, SCAMP5, RAB40C, GFRA1, MLLT1,
THUMPD2, XKR5, KIR2DS2, PWWP2B, KIR3DS1, CLASP1, THY1, KIR2DS1, KIR2DS4, DHRS7B, LOC401052, ULBP2, FXYD4, FHL2, INSYN2A, NFATC1, SRP54, VPS25, ANKRD13B, ZNF674, THEM4, ZC3H12A, PMP22, AFAP1, IRS2,
RNPS1, IL12RB1, C10orf55, CHST15, SLC12A8, DRC8, LZTS3, PER3, TSPAN18, ADCY9, CDC37, KBTBD12, ZFAT, USP10, SHANK3, POM121, IKZF2, POM121C, HILPDA, HLX, CPM, GIT1, ATP13A1, ABCC6

Gene list: hsa-miR-4649-5p
Link: http://www.targetscan.org/cgi-bin/targetscan/vert_70/targetscan.cgi?mirg=hsa-miR-4649-5p
